Disease: hereditary spastic paraplegia 43
Species: Rattus norvegicus
Database: Rat Genome Database disease ontology annotations
Description: A hereditary spastic paraplegia that has material basis in mutation in the C19ORF12 gene on chromosome 19q12.
Identifier: DOID:0110795
Synonyms: autosomal recessive spastic paraplegia 43; autosomal recessive spastic paraplegia type 43; SPG43
Parent terms: is a autosomal recessive disease; is a hereditary spastic paraplegia
Evidence codes: ISO sequence orthology

Genes annotated directly (1):
- C1h19orf12 (similar to human chromosome 19 open reading frame 12): ISO from OMIM; ISO from ClinVar PMID:17576681
